GO Biological Process Annotations 2023
Organism: Homo sapiens
Source: Harmonizome
curated annotations of genes with biological processes

## cellular response to interleukin-18
Any process that results in a change in state or activity of a cell (in terms of movement, secretion, enzyme production, gene expression, etc.) as a result of an interleukin-18 stimulus. (Gene Ontology, GO_0071351)
Genes: AKT1, IL18, IL18R1, IL18RAP, PDGFB

## sinoatrial node cell development
The process whose specific outcome is the progression of a sinoatrial (SA) node cell over time, from its formation to the mature state. SA node cells are pacemaker cells that are found in the sinoatrial node. (Gene Ontology, GO_0060931)
Genes: ISL1, SHOX2, TBX18, TBX3

## positive regulation of exo-alpha-sialidase activity
Genes: GBA3

## cellular response to hydroperoxide
Any process that results in a change in state or activity of a cell (in terms of movement, secretion, enzyme production, gene expression, etc.) as a result of a hydroperoxide stimulus. Hydroperoxides are monosubstitution products of hydrogen peroxide, HOOH. (Gene Ontology, GO_0071447)
Genes: DAPK1, MGST1, PRKCD, PRKD1

## parathyroid gland development
The process whose specific outcome is the progression of the parathyroid gland over time, from its formation to the mature structure. The parathyroid gland is an organ specialised for secretion of parathyroid hormone. (Gene Ontology, GO_0060017)
Genes: GCM2, TBX1, TGFBR1

## sphinganine metabolic process
The chemical reactions and pathways involving sphinganine, D-erythro-2-amino-1,3-octadecanediol. (Gene Ontology, GO_0006667)
Genes: DEGS2

## thyroid-stimulating hormone-secreting cell differentiation
The process in which a relatively unspecialized cell acquires specialized structural and/or functional features of a thyroid-stimulating hormone-secreting cell. A thyroid-stimulating hormone-secreting cell is a basophil cell of the anterior pituitary that produces thyroid-stimulating hormone, thyrotrophin. (Gene Ontology, GO_0060129)
Genes: BMP2

## Wnt protein secretion
Genes: PORCN, WLS

## 3'-phosphoadenosine 5'-phosphosulfate transport
The directed movement of 3'-phosphoadenosine 5'-phosphosulfate, a naturally occurring mixed anhydride synthesized from adenosine 5'-phosphosulfate, into, out of or within a cell, or between cells, by means of some agent such as a transporter or pore. (Gene Ontology, GO_0046963)
Genes: SLC35B2

## peptidyl-aspartic acid phosphorylation
Genes: ATP13A2

## positive regulation of neurotransmitter transport
Any process that activates or increases the frequency, rate or extent of the directed movement of a neurotransmitter into, out of or within a cell, or between cells, by means of some agent such as a transporter or pore. (Gene Ontology, GO_0051590)
Genes: BAIAP3, DTNBP1, GPER1, PRKN, STX1B

## diadenosine hexaphosphate catabolic process
Genes: NUDT11, NUDT3, NUDT4, NUDT9

## angiotensin-mediated drinking behavior
The drinking behavior that is mediated by the action of angiotensin in the brain. Angiotensin stimulates the brain centers that control thirst. (Gene Ontology, GO_0003051)
Genes: ACE2

## regulation of skeletal muscle hypertrophy
Genes: MYMK

## positive regulation of protein homooligomerization
Any process that activates or increases the frequency, rate or extent of protein homooligomerization. (Gene Ontology, GO_0032464)
Genes: ABCA3

## metanephric capsule formation
Genes: FOXD1

## globoside biosynthetic process via lactosylceramide
Genes: ST3GAL2

## purine nucleobase biosynthetic process
The chemical reactions and pathways resulting in the formation of purine nucleobases, one of the two classes of nitrogen-containing ring compounds found in DNA and RNA, which include adenine and guanine. (Gene Ontology, GO_0009113)
Genes: GART, GMPS, PAICS, PRPS1, SHMT1, SHMT2

## renal water absorption
A renal system process in which water is taken up from the collecting ducts and proximal and distal loops of the nephron. In non-mammalian species, absorption may occur in related structures. (Gene Ontology, GO_0070295)
Genes: HAS2, HYAL2

## CDP biosynthetic process
The chemical reactions and pathways resulting in the formation of CDP, cytidine (5'-)diphosphate. (Gene Ontology, GO_0046705)
Genes: CMPK1

## protein desuccinylation
The removal of a succinyl group (CO-CH2-CH2-CO) from a residue in a peptide or protein. (Gene Ontology, GO_0036048)
Genes: SIRT5

## negative regulation of blood circulation
Any process that stops, prevents or reduces the frequency, rate or extent of blood circulation. (Gene Ontology, GO_1903523)
Genes: AGER, ATP1A2, PDE4D

## formaldehyde catabolic process
The chemical reactions and pathways resulting in the breakdown of formaldehyde (methanal, H2C=O), the simplest aldehyde. (Gene Ontology, GO_0046294)
Genes: ADH4, ADH5

## regulation of somitogenesis
Any process that modulates the frequency, rate or extent of somitogenesis. (Gene Ontology, GO_0014807)
Genes: CDX1, CDX2, DLL1, LFNG

## regulation of semaphorin-plexin signaling pathway
Any process that modulates the frequency, rate or extent of semaphorin-plexin signaling pathway. (Gene Ontology, GO_2001260)
Genes: GDNF, NCAM1

## muscle organ morphogenesis
The process in which the anatomical structures of muscle are generated and organized. (Gene Ontology, GO_0048644)
Genes: MYL11, TBX1

## pronephric field specification
The process in which regions of the embryo are delineated into the area in which the pronephric kidney will develop. (Gene Ontology, GO_0039003)
Genes: PAX2, PAX8

## positive regulation of phospholipid metabolic process
Any process that activates or increases the frequency, rate or extent of phospholipid metabolic process. (Gene Ontology, GO_1903727)
Genes: APOC2, CHP1, FABP3

## cerebellar cortex maturation
Genes: CEND1

## taurine transport
The directed movement of taurine into, out of or within a cell, or between cells, by means of some agent such as a transporter or pore. (Gene Ontology, GO_0015734)
Genes: LRRC8D, SLC36A1, SLC6A13, SLC6A6

